Organism: Homo sapiens
Source: Enrichr library PhenGenI Association 2021
Set type: genes mapped to variants associated with a trait
Resource: https://www.ncbi.nlm.nih.gov/gap/phegeni

Genes (98):
ADAMTS9-AS2, AGA, ANGPT1, ANGPTL8, ARF4P5, ARSB, ATP11A, ATP5PBP6, BHMT, BHMT2, BNC2, C1D, CBS, CDH13, CISTR, CITED2, CMYA5, COTL1, CSMD1, DDX6P2, DMGDH, DYNC2H1, EMP1, ETAA1, FABP5P10,
FARS2, GNAL, GSG1, HFE, HNRNPA1P38, HOMER1, HOXC13-AS, IRX2-DT, KCND3-IT1, KCNV2, KRT18P32, KRT74, KYNU, LAIR1, LHFPL3, LINC00570, LINC00616, LINC01019, LINC01108, LINC01181, LINC01182, LMX1B, LOC100126584, MAGI1, MEAK7,
MED25, MIPEPP2, MIR1302-7, MIR548AD, MIR7160, MREG, MTND2P10, MTX3, NEIL3, NRON, NUCB2, ODAD1, OR8A1, OR8Q1P, PCDH18, PELI2, PPM1K, PUM3, RND3, ROCK2, RPL31P24, RPL6P17, RPS23P2, SDCCAG8, SLC25A5P2,
SLC39A11, SMYD3, SOCS3, SS18, ST13P20, TCIM, TF, TFR2, THA1P, TMEM260, TMPRSS6, TNIP3, TPD52L1, TSPAN16, TTYH1, TXNL1P1, TXNP3, TXNRD1, USP22, ZMAT4, ZNF14, ZNF385B, ZNF521

Gene list: Selenium
